Phenotype: increased histone H3-K9 acetylation at centromere inner repeat during vegetative growth
Species: Schizosaccharomyces pombe
Database: PomBase single-locus phenotype annotations
Description: A cellular process phenotype observed in the vegetative growth phase of the life cycle in which acetylation of lysine at position 9 of histone H3 in centromere inner repeat regions occurs to a greater extent than normal.
Identifier: FYPO:0006681
Synonyms: increased histone H3-K9 acetylation at centromere imr during vegetative growth; increased histone H3-K9 acetylation at centromere inner repeat region during vegetative growth; increased histone H3K9 acetylation at centromere inner repeat during vegetative growth
Parent terms: is a increased histone H3-K9 acetylation during vegetative growth

Genes whose perturbation gives this phenotype (8):
- chp2 (heterochromatin (HP1) family chromodomain protein Chp2): chp2delta (deletion, Chromatin immunoprecipitation experiment) PMID:19111658
- clr1 (SHREC complex intermodule linker subunit Clr1): clr1delta (deletion, Chromatin immunoprecipitation experiment) PMID:19111658
- clr2 (SHREC complex subunit Clr2): clr2delta (deletion, Chromatin immunoprecipitation experiment) PMID:19111658
- clr3 (class 2 histone deacetylase Clr3): clr3delta (deletion, Chromatin immunoprecipitation experiment) PMID:19111658
- clr4 (histone lysine H3-K9 methyltransferase (Suv39) Clr4): clr4-set (amino_acid_mutation, Not assayed or wild type, Chromatin immunoprecipitation experiment) PMID:30652128; clr4delta (deletion, Chromatin immunoprecipitation experiment) PMID:30652128
- mit1 (SHREC complex ATP-dependent chromatin remodeller Mit1): mit1delta (deletion, Chromatin immunoprecipitation experiment) PMID:19111658
- sir2 (histone deacetylase, Sirtuin family, NAD-dependent Sir2): sir2delta (deletion, reporter gene assay) PMID:12867036
- swi6 (heterochromatin (HP1) family chromodomain protein Swi6): swi6delta (deletion, Chromatin immunoprecipitation experiment) PMID:19111658
